ZNF791 (zinc finger protein 791)
Homo sapiens, ChEA3 tissue library, prostate

Content: genes co-expressed with the factor in samples of this tissue

Co-expressed genes (300):
ZNF766, ZNF788P, DDX25, ITFG2, CTC-479C5.12, NSRP1, NEK5, NQO2, PURA, ZNF556, ZNF674, POLR1G, MTCO1P25, FAM221B, STAG3L2, DPP6, FAAP24, MGC2752, SPDYE7P, RP1-296G17.3, NKAP, RP11-24B13.2, TRIM72, DNAJC17, BCAS4,
MTND4P30, RP11-44D5.1, SUN3, ORAI2, KCTD19, AC111200.2, C5orf63, RP11-315D16.2, BRICD5, ZNF70, RMND5B, RPL21P122, PHKG1, RP11-734E19.1, SLC2A11, AL354828.1, SRPK2P1, ABHD1, ZNF273, ARID4B, CRLF2, CENATAC, PLEKHA3, STOML1, ZNF257,
SNRNP35, IKZF3, MESD, NPM1P4, SHC1P2, RP11-480O10.2, RPL23AP57, AC004953.1, AC008686.1, ODAPH, GBP1P1, PTGDR2, THOC2, SLC25A48, RP11-130L8.3, MAFF, NR1I3, C2orf81, FUT2BP, PCDHB1, ARID3A, FOXH1, DEGS2, CHST5, RP11-354K4.1,
RP11-23E10.4, RP11-290O12.1, RP11-345J4.5, AIPL1, AC141586.5, CCNB3P1, TBCAP3, RP11-10G12.2, RPL12P12, ZNF570, CSTL1, RPL23AP38, DNAAF1, LL0XNC01-131B10.2, ST13P15, POLD4, RUNDC1, PPP1R27, PRR23C, DGCR6, DLEC1, TRMT10B, RP4-785G19.2, SIX3, GPATCH1,
RPL12P13, RP11-90O23.1, SLA2, HOATZ, COA8, RP11-820K3.2, LYPD5, CCDC74BP1, SYT14, RP5-928E24.4, RP11-804M7.1, GS1-309P15.4, TEKT3, PHACTR1, B3GNT4, ZNF90, ZNF567, RSPH9, RRP8, LRTOMT, MYL10, PSMD10P2, CCL15, RPL5P9, SH2D7,
YWHAEP1, CMB9-22P13.1, ZNF20, DGAT1, EMILIN3, RPGRIP1, PDE4C, CACNA1A, GP1BB, ST13P2, SLC28A2, RP11-692M12.5, ZBTB8A, NAP1L6P, FUZ, BRD7P2, ZNF385C, ZNF713, KRTAP5-4, RPL13AP6, LYPD4, SLC60A2P1, RPL12P42, NUPR1, ZNF44,
RPL12P27, PTGIR, TRIML2, DND1, QTGAL, GABBR2, ZNF526, ZNF554, RXFP1, RP11-93O17.2, CWF19L2, RP11-36C20.1, RP11-356M20.2, SAG, HMGB1P1, RAD9A, RP11-48B14.1, PRRG3, ZNF829, RSU1P2, OR8B6P, PSPN, FAM133DP, SREK1, PPP1R14D,
RP11-468E2.4, RP11-434D2.9, AC129778.2, DHRS7B, TMEM41A, CADM1, AC009950.1, SHCBP1L, PPM1N, ANKRD19P, AC091492.2, HMGN1P38, SLC7A9, TMEM239, LRRFIP1P1, CFAP92, TERB1, IFT122, KLLN, RP11-542C16.2, SGK3, TRMT9B, FOXP3, RP11-15G8.1, ZNF785,
ZNF329, P2RY11, RP11-983G14.3, RP11-113I24.1, CTC-484M2.1, RPS8P10, MOBP, ZNF90P3, ARHGAP19-SLIT1, CEP104, ZG16, METRN, AC013474.4, RNASEK-C17orf49, PIPSL, RP11-737O24.3, SLC13A1, KRT42P, CTD-2026D20.3, RPL5P24, SRP72P2, ZFP82, CCL22, RPL23AP31, ZNF414,
RP11-1016B18.1, HMGN1P37, SPATA31A7, RP11-43P5.1, EIF5AL1, TMEM145, JMJD7-PLA2G4B, FAM124A, SMDT1, ABCC9, GGTA2P, COG7, RPP14, CTU1, KNOP1, TRAPPC5, POU6F2, CDHR4, RP3-403A15.5, ADAM29, PRR19, GOLGA6L5P, RRN3P3, AMD1P4, KIF6,
TYW2, PLA2G4C, ZNF557, ST13P3, ARL14EP, ZNF665, GPR155, MIXL1, SLC49A3, BAIAP3, CRPPA, SLC60A2, SLC39A4, SYT5, RPL5P12, YBX1P1, GOLGA6L9, RPSAP75, MMP24, OR7D2, RP11-12A20.7, CHIAP2, ZKSCAN3, CCDC174, RP11-578F21.4,
WDR55, HMGN1P14, HMGB1P5, GINS2, RP11-3B12.4, LIN52, ING5, GUSBP5, CTC-454I21.3, PDE6B, CRYBB2P1, CCR4, MMAB, FMO9P, TIMM50, CTD-2090I13.3, GRK4, ZNF566, AC009967.3, LRRC49, RPF2, CTD-2192J16.22, CYP2B6, ZNF8, GPR85
